# Kidney

Organism: Homo sapiens
Source: Enrichr library Human Gene Atlas
Set type: genes expressed above or below average in a tissue or tissue sample
Resource: http://biogps.org/downloads/

Genes (142):
ABCC6, ACAT1, ACMSD, ACOT11, ACSF2, ACY1, ACY3, AGXT2, AK3L1, ALDH6A1, ALDOB, AP1M2, AQP1, AQP2, ASS1, ATP6V0A4, ATP6V1B1, BBOX1, BDH2, BHMT, BHMT2, BKGD, BPHL, CA12, CDH16,
CGNL1, CHDH, CLCNKB, CLDN10, CLEC18C, CLTRN, COL6A2, COL6A5, CRYAA, CRYL1, CUBN, DAO, DDC, DEFB1, DMGDH, DPEP1, DPYS, ECHDC3, EGF, EMX1, EXOC5, FARP1, FMO1, FMO4, FOLR1,
FUT6, FXYD2, GALNT14, GALP, GATM, GGT1, GLYAT, GNPDA1, GPX3, HAO2, HGD, HOXD8, IL17RB, IL27, ILDR1, IMPA2, ITGB1, JPH2, KCNJ1, KIF27, KL, LOC284422, LOC58492, LOC645760, MEGF8,
MINDY4, MIOX, MIPEP, MSRA, MST1L, MTARC2, NAT8, NAT8B, NFAM1, NOX4, NPHS2, NQO2, OR1S1, OR52B4, PARP14, PAX2, PBLD, PCBP2, PDZK1, PDZK1IP1, PEPD, PRODH2, PRSS38, PTER, PTH1R,
RAB11FIP3, RBM24, RBP5, RC3H1, RENBP, RIDA, RP11-151A6.2, SLC12A1, SLC12A3, SLC13A2, SLC13A3, SLC17A3, SLC22A11, SLC22A12, SLC22A2, SLC22A5, SLC22A6, SLC22A8, SLC27A2, SLC34A1, SLC3A1, SLC4A4, SLC5A2, SLC6A12, SLC7A8,
SLC7A9, SLITRK1, SSC4D, STK38, SUCLG1, SULT1C2, TACC1, TBC1D13, TCN2, TINAG, TLN2, TMEM174, UMOD, USH1C, XPNPEP2, ZNF296, ZNF703
